microRNA set: FOLH1
Species: Homo sapiens
Database: miEAA, NPInter mature

microRNAs (16):
hsa-miR-22-3p, hsa-miR-515-3p, hsa-miR-374a-3p, hsa-miR-431-3p, hsa-miR-626, hsa-miR-593-3p, hsa-miR-18b-3p, hsa-miR-33b-3p, hsa-miR-1184, hsa-miR-656-3p, hsa-miR-410-3p, hsa-miR-3065-3p, hsa-miR-1301-3p, hsa-miR-604, hsa-miR-369-3p, hsa-miR-374b-3p
